positive regulation of humoral immune response mediated by circulating immunoglobulin
Homo sapiens, miEAA, miRPathDB GO Biological process mature

microRNAs (1):
- hsa-miR-34a-5p
